ZNF34 (zinc finger protein 34)
Homo sapiens, ChEA3 tissue library, breast

Content: genes co-expressed with the factor in samples of this tissue

Co-expressed genes (300):
YBX1P2, PPEF1, RNF10, RPS10P20, RP11-65N13.6, RP11-548K12.2, CTC-340A15.1, AC009065.1, YBX1P1, HNRNPCL1, ARHGAP10, RPL23AP35, KIAA0513, PAF1, TRGC2, NLRP11, ZNF92P2, WASHC2EP, RP11-149F8.3, IL21R, SPMAP2L, KBTBD2, MRPL53P1, COX6B1P5, TRIM51DP,
TRIM51G, RP11-474L11.5, RP11-324J13.3, RPS15AP32, FAR2P3, CCDC136, GTF2F2P2, RPS26P34, FNDC8, ZSCAN16, AC003045.1, SSX2B, TATDN3, HMGB1P25, ATP7A, BCL2, BRAF, AC073551.1, RP11-403N16.5, YBX1P10, NDUFB4P2, CYTH2, RPS10P5, RP11-296P7.4, RP11-119H12.3,
HLA-DRB7, ZNF394, AC007279.2, BRAFP1, BCRP7, ELL, SSX3, RPL17P1, AGGF1P3, TMBIM7P, CTD-2501B8.1, USP17L1, RP11-296E7.1, GOLGA2P11, RPS26P47, CTD-3233P19.8, ATP5MGP2, YBX1P6, CTD-2561J22.2, RP3-393P12.1, HNRNPCP8, ADH7, RPS4XP9, FAM27E2, RP11-212P7.1,
UBE2V1P1, FKBP6, RP11-599B13.6, RP11-113D19.9, RP3-417G15.1, RP1-130L23.1, RP11-288G3.3, IGLVVI-22-1, CCDC157, LDHBP1, SERPINI2, NMRK1, RAMACL, AC007969.5, TMEM81, ESS2, ATG101, RP11-10F11.2, LGALS9DP, RP1-59B16.1, MRPL27, LGI1, TRGV5, RP3-375P9.2, AC006466.5,
TACR3, PTMAP8, YBX1P3, RP11-464D20.2, RP11-627D16.2, RP11-25H11.1, LA16C-431H6.6, RP11-77B22.1, RP11-264F23.1, FAM197Y9, THAP9, ST20, TMEM88, RP5-1041C10.3, CDK15, TTLL13, ALG1L8P, MKRN3, FTLP2, DAOA, SMG1P2, RP11-561B11.1, PCGF1, DUTP4, OR1D3P,
GAPDHP20, RSL24D1P1, RP11-849F2.10, RPS15P5, ZNF492, FASLG, NXNL2, CPLANE2, IL9R, RP11-409K15.1, PPP4R3B, ZRANB1, AC010733.5, MYL12AP1, SLC6A16, NXF5, CXorf38, CHRNG, DAMA-236L13.20, GRAMD4P7, RP11-271C24.3, RPS24P6, RP11-383G10.3, PARP16, ZNF669,
RP11-168J18.6, RAX2, ZNF257, AC009362.2, AC145141.1, SLC9A3P3, KLF2P4, HNRNPA1L2, ZFP2, RAB33B, TMEM191C, IGHV1OR15-3, RP11-579D7.8, RPS10P3, C10orf143, RP11-321A17.3, MATK, AUH, OR6K1P, NOTCH2P1, CXCR3, NLE1, RP11-693N9.2, RGPD3, IGLON5,
RP11-52B19.10, CTD-2313J17.3, ELP4, RP11-822E23.4, RP11-561N12.2, CACNG3, DUTP7, WFDC10A, RP11-262D11.2, RPS10P16, HTR7P1, RASSF5, ZNF335, HLA-DPB2, HLA-J, DNAJC5B, LAX1, GAPDHP39, ZNF849P, ZNF746, RPS4XP7, RPL7AP2, PNLIPRP1, ODAD4, IGKV1-37,
DADB-127H9.10, RBM4, ST6GAL2, ZNF18, MYL12BP3, RP11-1114A5.6, POU4F2, OR9G3P, TMEM178B, NDUFS5P3, RP11-478C6.6, PGAM4P1, RP11-760D2.13, ACR, AC023347.2, CYP2D8P, RP11-270L13.1, RP11-438P9.1, LRWD1, EML5, ZNF461, ZNF256, RP11-423E7.1, CTD-2182N23.1, RP11-718B12.1,
SMIM11B, RP11-16E23.4, RP1, HLA-DPB1, IFT56, AP000889.1, DSTNP2, RP11-54I5.1, CHRND, RP11-401E5.2, RP5-884M20.4, RPS15AP17, KICS2, INSRR, RP4-612C19.2, ZNF454, ARL6IP1P2, EPHA8, SAMD3, COQ10A, PPIAP30, CTB-179I1.1, RNPS1P1, GS1-124K5.10, SIGLEC10,
RP11-548H18.2, DHX9P1, PIWIL2, DROSHA, RRP12, ZNF107, SPTA1, NPIPB8, ZNF821, RP11-390P2.2, RP11-76H14.2, BEAN1, RP5-827C21.1, LPCAT4, TIAM2, SENP8, ST13P18, EIF5A2P1, RP11-109E12.4, RP5-884C9.3, USP29, OR5BT1P, DUSP5P2, SPN, RP11-291L19.1,
OR2Z1, ZNF442, IGKV1D-43, KIF18BP1, RPL13P4, CEMIP2, SMG1P6, SGSM1, EIF3EP2, SSX13P, CES5A, RPS10P14, SALL1P1, ACY3, INTS4P2, EPHX3, RHBDD2, BPY2, BPY2B, BPY2C, CH17-260O16.1, OR8J2, NAIF1, RP11-330L19.1, RP11-436H11.1
